GO term: intermicrovillar adhesion
Species: Homo sapiens
Database: Gene Ontology annotations
Description: The cell-cell adhesion process by which adjacent microvilli attach to each other through Ca(2+)-dependent adhesion links made of protocadherin-24 and mucin-like protocadherin.
Identifier: GO:0090675
Parent terms: is a homotypic cell-cell adhesion; part of brush border assembly
Aspect: biological process
Evidence codes: IMP mutant phenotype

Genes annotated directly (2):
- CDHR5 (cadherin related family member 5): involved in, IMP PMID:24725409
- CDHR2 (cadherin related family member 2): involved in, IMP PMID:24725409
